Gene list: lymphocyte differentiation
Species: Danio rerio
Database: FishEnrichr library Phenotype GeneRIF
Set type: genes linked to the term through PubMed papers that mention both

Genes (11):
ptenb tet1 tet3 ndrg1b il4 nol9 il13 cd79a 192346 fam49a LOC110438496
